Set: Histamine H2 receptor mediated signaling pathway Homo sapiens P04386
Species: Homo sapiens
Database: Enrichr library Panther 2016
Set type: genes taking part in a curated pathway
Resource: http://www.pantherdb.org/pathway/

Genes (9):
- ADCY2 (adenylate cyclase 2)
- ADCY7 (adenylate cyclase 7)
- HRH2 (histamine receptor H2)
- PRKACA (protein kinase cAMP-activated catalytic subunit alpha)
- PRKACB (protein kinase cAMP-activated catalytic subunit beta)
- PRKACG (protein kinase cAMP-activated catalytic subunit gamma)
- PRKAR2A (protein kinase cAMP-dependent type II regulatory subunit alpha)
- PRKAR2B (protein kinase cAMP-dependent type II regulatory subunit beta)
- PRKX (protein kinase cAMP-dependent X-linked catalytic subunit)
